Organism: Escherichia coli K-12
Source: Gene Ontology annotations
Aspect: cellular component
Evidence codes: IPI physical interaction

Genes annotated directly (1):
- dnaA (chromosomal replication initiator protein DnaA): part of, IPI PMID:17420252

GO term: DnaA-oriC complex
A protein-DNA complex containing the initiator protein DnaA bound to high-affinity recognition sites in the unique origin of replication, oriC. DnaA-oriC binding is the first step in assembly of a bacterial pre-replicative complex (pre-RC) and is responsible for the timely initiation of replication once per cell cycle.
Identifier: GO:1990101
Parent terms: is a primosome complex
